Organism: Homo sapiens
Source: Harmonizome dataset GO Molecular Function Annotations 2023
Set type: molecular function
Association: gene-molecular function associations from curated gene annotations
Measurement: association by literature curation

Genes (7):
EPHX2, TMEM86B, LTA4H, RNPEP, EPHX1, EPHX3, ALOX12

Set: ether hydrolase activity
Catalysis of the hydrolysis of an ether bond, -O-. (Gene Ontology, GO_0016803)
Link: http://amigo.geneontology.org/amigo/term/GO:0016803
